Gene list: Atypical Depressive Disorder
Species: Homo sapiens
Database: Harmonizome dataset DisGeNET Gene-Disease Associations
Description: A mood disorder that is characterized by mood reactivity (paradoxical anhedonia) and positivity, significant weight gain or increased appetite (comfort eating), excessive sleep or somnolence (hypersomnia), a sensation of heaviness in limbs known as leaden paralysis, and significant social impairment as a consequence of hypersensitivity to perceived interpersonal rejection. (Human Disease Ontology, DOID_12294)
Link: https://www.disgenet.org/browser/0/1/0/C0154437
Set type: disease
Association: gene-disease associations curated from genetic association studies
Measurement: genetic association by data aggregation from genome-wide association and other genetic association studies

Genes (6):
- IL6 (interleukin 6)
- LEP (leptin)
- MAOA (monoamine oxidase A)
- MCHR2 (melanin concentrating hormone receptor 2)
- SLC6A4 (solute carrier family 6 member 4)
- CRP (C-reactive protein)
